poly-pyrimidine tract binding
Xenopus tropicalis, Gene Ontology annotations

Binding to a stretch of pyrimidines (cytosine or uracil) in an RNA molecule.

Identifier: GO:0008187
Parent terms: is a single-stranded RNA binding
Child terms with annotated genes: poly(U) RNA binding (10)
Aspect: molecular function
Evidence codes: IBA biological aspect of ancestor

Genes annotated directly (1):
- u2af2 (U2 small nuclear RNA auxiliary factor 2): enables, IBA

Further genes annotated to more specific terms (10):
dis3l2, elavl1, fmr1, LOC100490872, pabpc1, pabpc4, rbm11, rbms1, rbms2, rbms3
